# immunodeficiency, developmental delay, and hypohomocysteinemia

Organism: Homo sapiens
Source: Alliance of Genome Resources disease annotations
Evidence codes: IAGP association of genotype and phenotype

An autosomal dominant intellectual developmental disorder characterized by immunodeficiency, mildly delayed psychomotor development, poor overall growth from infancy, and hypohomocysteinemia that has material basis in heterozygous mutation in the NFE2L2 gene on chromosome 2q31.

Associated genes (1):
- NFE2L2 (NFE2 like bZIP transcription factor 2): implicated, IAGP

Identifier: DOID:0070747
Synonyms: IMDDHH
Parent terms: is a autosomal dominant intellectual developmental disorder; is a primary immunodeficiency disease; is a Developmental Disabilities; is a amino acid metabolic disorder
